Gene list: senescence-associated heterochromatin focus
Species: Homo sapiens
Database: Harmonizome dataset COMPARTMENTS Text-mining Protein Localization Evidence Scores
Description: A transcriptionally-silent heterochromatin structure present in senescent cells. Contains the condensed chromatin of one chromosome and is enriched for histone modifications. Thought to repress expression of proliferation-promoting genes. (Gene Ontology, GO_0035985)
Set type: cellular component
Association: protein-cellular component associations from automated text-mining of biomedical literature
Measurement: association by text-mining

Genes (56):
- ASF1A (anti-silencing function 1A histone chaperone)
- UBN2 (ubinuclein 2)
- CDKN2A (cyclin dependent kinase inhibitor 2A)
- ZNF148 (zinc finger protein 148)
- ZMYND11 (zinc finger MYND-type containing 11)
- DNAJA2 (DnaJ heat shock protein family (Hsp40) member A2)
- CBX3 (chromobox 3)
- DPY30 (dpy-30 histone methyltransferase complex regulatory subunit)
- HMGA2 (high mobility group AT-hook 2)
- UBN1 (ubinuclein 1)
- CDKN1A (cyclin dependent kinase inhibitor 1A)
- MIR210 (microRNA 210)
- PPM1D (protein phosphatase, Mg2+/Mn2+ dependent 1D)
- HBP1 (HMG-box transcription factor 1)
- TP53 (tumor protein p53)
- TBX2 (T-box transcription factor 2)
- TBX3 (T-box transcription factor 3)
- RB1 (RB transcriptional corepressor 1)
- SIRT2 (sirtuin 2)
- GPT (glutamic--pyruvic transaminase)
- MACROH2A1 (macroH2A.1 histone)
- WNT2 (Wnt family member 2)
- EP400 (E1A binding protein p400)
- SIRT1 (sirtuin 1)
- H3-3B (H3.3 histone B)
- H3-3A (H3.3 histone A)
- RUVBL2 (RuvB like AAA ATPase 2)
- BRCA1 (BRCA1 DNA repair associated)
- CFB (complement factor B)
- SLC16A7 (solute carrier family 16 member 7)
- KCNJ12 (potassium inwardly rectifying channel subfamily J member 12)
- H3-7 (H3.7 histone (putative))
- HRAS (HRas proto-oncogene, GTPase)
- PRDX1 (peroxiredoxin 1)
- NAMPT (nicotinamide phosphoribosyltransferase)
- CBX5 (chromobox 5)
- HDAC4 (histone deacetylase 4)
- H2AC17 (H2A clustered histone 17)
- H2AJ (H2A.J histone)
- H2AC7 (H2A clustered histone 7)
- H2AC14 (H2A clustered histone 14)
- H2AC12 (H2A clustered histone 12)
- H2AC11 (H2A clustered histone 11)
- MACROH2A2 (macroH2A.2 histone)
- H2AC8 (H2A clustered histone 8)
- H2AC4 (H2A clustered histone 4)
- H2AZ2 (H2A.Z variant histone 2)
- H2AB1 (H2A.B variant histone 1)
- H2AB2 (H2A.B variant histone 2)
- HMGA1 (high mobility group AT-hook 1)
- SIRT3 (sirtuin 3)
- LMNB1 (lamin B1)
- ETS1 (ETS proto-oncogene 1, transcription factor)
- HDAC3 (histone deacetylase 3)
- DAXX (death domain associated protein)
- SQSTM1 (sequestosome 1)
